Organism: Xenopus tropicalis
Source: Alliance of Genome Resources disease annotations
Evidence codes: IEA electronic annotation

Associated genes (1):
- lss (lanosterol synthase (2,3-oxidosqualene-lanosterol cyclase)): implicated via orthology, IEA based on LSS (Hsa)

Disease: hypotrichosis 14
A hypotrichosis that is characterized by sparse to absent lanugo-like scalp hair, sparse and brittle eyebrows, and sparse eyelashes and body hair and that has material basis in homozygous or compound heterozygous mutation in the LSS gene on chromosome 21q22.
Identifier: DOID:0080582
Synonyms: HYPT14
Parent terms: is a hypotrichosis
